microRNA set: TMEM173
Species: Homo sapiens
Database: miEAA, NPInter precursor

microRNAs (3):
hsa-mir-107, hsa-mir-122, hsa-mir-6838
